AVL9 (Saccharomyces cerevisiae): relations recorded in curated interaction databases

AVL9 interacts with CCR4 (BioGRID) [PMID 29158339]; HAP2 (IntAct/BioGRID) [PMID 18719252]; SSA1 (IntAct) [PMID 19536198]; SSA2 (IntAct) [PMID 19536198].